Factor: Six2 (sine oculis-related homeobox 2)
Organism: Mus musculus
Source: ChIP-Atlas target genes
Method: ChIP-seq peaks within 1 kb of the transcription start site, averaged over public experiments; at most 1,000 genes are listed

Genes ranked by mean peak score (1000):
Six2, Gm4791, Cast, Selenow, Fbxw7, Smim5, Psmb6, Rab27b, Mapk8ip1, Surf6, Gm266, Masp1, Mars1, Tmem170b, Prkab1, Col13a1, Rhobtb3, Smad7, Zmiz1, Zfp949, Gipc1, Slc2a12, Lrpprc, Pip5k1c, Mgp,
Wbp1, Pdzd7, Atf6, Cmc2, Cenpn, Spns1, Gpx8, Plekhm3, Setd7, Trim35, Zcchc3, 6820408C15Rik, Iqch, Aagab, Sdad1, Ptcd2, Mrps27, Sash1, Ppp4r3b, Def6, Taf15, Lrig2, Zfp780b, Six4, Ephb2,
Mlst8, Tcp11l2, Asah1, Nudt13, Hdac2, Mia2, Fus, Cltc, Slc29a2, Nphp4, Kcnab2, Smc3, Oga, Tigd5, Eef1d, Septin11, Mrln, Amotl2, Cyth1, Ndufb1, Cpsf2, Ss18, Gm14092, Atg101, Calcrl,
Uchl3, Bud13, Noct, Atrnl1, Trim2, Oxr1, Ank3, Rpl3, Septin9, Uqcrh, Lrrc41, Cpz, Fam53c, Dnaaf3, Rita1, Ddx54, Slc16a7, Tst, Mpst, Map7d1, Cox14, Cldn9, Kif14, Raly, Galnt10,
Meox2, Uros, Bccip, Aldh4a1, Slbp, Bcl6, Wasf1, Cdc40, Prkci, Cdiptos, Cdipt, Bzw1, Polr1g, Sod2, Ppm1l, Nnt, Eed, Ccdc85c, Josd1, Rai1, Azin1, Sulf1, Ndst2, Mycn, Pik3r3,
Gsr, Prkdc, Mcm4, Dgat2, AW209491, Flcn, Nmral1, Phrf1, Chrna6, Usp6nl, Por, Tada3, Arpc4, Cnot6, Akirin1, Myl12a, Rnasek, Atg12, Ap3s1, Ldhb, Ube2b, Ptov1, Nhsl1, Tob1, Ptdss1,
Mterf3, Synpr, BC005537, Abhd4, Oog1, Gm2042, Actn1, Atp6v0c, Hyal2, Cd164, Pafah2, Frat1, Clcn5, Dlst, Calm3, Fbxo33, Lsg1, Efs, Madd, Polr3f, Dzank1, Myorg, Rab11fip3, Tmem260, Pkia,
C1qtnf7, Defb25, Frat2, Gpd2, Rhbdd3, Ewsr1, Get3, Nfe2, Stk11ip, Dut, Fmn1, Pfdn4, Sspn, Abhd16a, Trpv2, Eif3b, Ankrd13a, Zkscan17, Paxip1, Zfp750, Cspp1, Cops5, Dedd2, Cdhr1, Cln8,
Spg11, Pcnp, Pknox1, Dohh, Arid3b, Rpl19, Nol8, Cenpp, Uchl1, Nuak1, Dot1l, Tbc1d17, Akt1s1, Tex52, Tns2, Hvcn1, Golga7b, Inava, Zscan21, Zfp759, Reep3, Zbed4, Nr6a1, Fntb, Artn,
Etv6, Rhof, Eloc, Adgrv1, Mrps11, Mrpl46, Ptcd3, Polr1a, Lrrc30, Nck2, Jmjd1c, Mettl22, Crct1, Tspan4, Polr2l, Mat2a, Zfp219, Brd2, Smad6, Rap2b, Eef2, Sirt6, Ankrd24, Rest, Gse1,
Srek1ip1, Cwc27, Fam227a, Cby1, Gpr108, Sema6d, Tedc1, Arhgap24, Scn1a, Tbc1d8, Mtmr14, Slc12a2, Psip1, Ehd4, Myl12b, Plk2, Plch1, Cul2, Lhfpl1, Prxl2a, Cdh22, Ccdc8, 2310030G06Rik, Slc16a4, Dcn,
Flywch1, Aox1, Mtss2, Bzw2, Ankmy2, Rpn2, Mroh8, Spock2, Wasl, Tmem9, Col18a1, Ltbp4, Tfdp2, Htr3a, Rpl22, Kifc1, H4c14, Edc3, Chmp5, Bag1, B4galt1, Nid2, Slc30a10, Robo2, Slc25a25,
Mbtd1, Hipk3, Scaf8, Iigp1, Git2, Pfn2, Yipf1, Utp18, Etv1, Spry1, Ibtk, Tm7sf2, Nectin3, Pax2, Tmem198b, Dnajc14, Hap1, Cap1, Ctdsp2, Xrcc1, Pinlyp, Robo1, Sdhc, Mpz, Leng1,
Tha1, Abcc9, Them6, Tyw3, Cryz, Tpbg, Ap1g2, Fchsd2, Ttll7, Dnaja3, Tjp2, Gabarap, Mxi1, Dnmt1, Sigmar1, Neurl3, Wasf2, Rdx, Ak1, Srbd1, Nfkbie, Cdca7l, Blnk, Galk2, Cops2,
Dpp9, Cenpe, Alpk1, S100a13, S100a1, Ldha, Prdm10, Lrrc8d, Dpp6, Oasl1, Pafah1b3, Amdhd2, Glt28d2, Rxra, Polr2a, Zpr1, Sema3c, Atg16l2, Akt2, Mfap4, Vill, Ncoa7, Chrna9, Plpp3, Galnt5,
Rab34, Pdlim3, Mblac1, Oacyl, Radil, Gcat, Large2, Pi4kb, St3gal3, Ss18l1, Psma7, Mgrn1, Cyp1b1, Zc3h12c, Ust, Etv5, Sema3b, Hoxb4, Gnb2, Spsb4, Srpk2, Elf3, Fbxl14, Cct5, Atpsckmt,
Triobp, Trerf1, Srxn1, Diaph1, Elovl6, Stra6, Lgr4, Rhbdl2, Pamr1, Rab6a, Ift27, Evi2b, Hes6, Sf3b3, Cog4, Hexim1, Hsd17b14, Frmd6, Ube2j2, Prkag2, Tmem191, Rassf8, Derl1, Polg, Cd82,
Lpar6, Fgfr2, Vps8, Tef, Plekhf1, Amotl1, Zfp11, Sgcg, Hdac1, Tmem37, Cic, Schip1, Tmem41b, Rnf122, Tigar, Hoxd9, Tshz1, Kctd2, Atp5pd, Syn1, Asmt, Mkx, Lrrc17, Ogdhl, Rps29,
Garin5a, Emc10, Lrrc20, Gm12258, Rassf10, Shroom3, Vwa3b, Clcn2, Alad, Dnm2, Slc35e2, Hps5, Gtf2h1, Mios, Prpf40a, Arl6ip6, Vta1, Rpl22l1, Emsy, Vash2, Erbin, Trio, Fos, Art5, Wbp1l,
Srebf1, Klf13, Rab28, Usp16, Nrgn, Vps28, S100a11, Serinc2, Rcn1, Dysf, Aff1, Slc2a4, Gripap1, Cdk20, Gli3, Kif5b, 3425401B19Rik, C2cd4a, Wrap53, Yipf6, Fbn2, Kctd9, Cdca2, Dap3, Nrp2,
Cimap3, Cc2d1b, Tnc, Lancl2, Pank2, Rdm1, Spata17, Gpatch2, Trp53, Ssrp1, Crygf, Gan, Nr2f6, Pdgfra, Ckmt1, Flrt3, Blvra, Zfp354c, Ca13, Cad, Fbxo11, Plekhb1, Tcim, Gas2, Phldb2,
Cfi, Pkig, Snx17, Eif2b4, Zfand3, Serpinf1, Abca8b, Taf13, Sh3bp5, Tmem184b, Zfp385b, Atxn2l, 0610030E20Rik, Fanci, Fgf20, Agpat4, Slc6a13, Cfap77, Igfbp2, Ints1, Rnf125, Tcf7l1, Krt9, Atp1a1, Sugp2,
Armc6, Lrtm1, Uqcrq, Rusc2, Tlcd4, Myo7b, Cdkl1, Mageb3, Ctdspl2, Rrp36, Pim1, Syt17, Brat1, Gramd1b, Nfyc, Riok3, Gnas, Rabep2, Tsr3, Gnptg, Ctf1, Mri1, Cpxm1, Rsph3a, Phactr4,
Arl2, Sardh, Cdt1, Steep1, Usp47, Pdlim7, Per2, Iws1, Rbm47, Sri, Dhrs3, Tuft1, Pla2g2c, Cd302, Timeless, Ifitm2, Ift140, Cramp1, Tgfb3, Lmx1b, Rmnd5a, Gipc3, Minpp1, Ap1ar, Malsu1,
Sipa1l1, Adam2, Sec23ip, Celsr3, Uba1, Calr, Pramel51, Btn2a2, Anpep, Cwc25, Kmt5a, Atp1a2, Txnl4b, Dhx38, Inpp5e, Zbtb26, Rabgap1, Smad3, Irf6, Chmp3, Tex14, Smarcal1, Rel, Timm17b, Pqbp1,
Tcf25, Adamtsl1, Jade1, Msto1, Sema4c, Jph1, Pmpcb, Spice1, Slain2, Neurl1a, Atp6v0d1, Cd2bp2, Mansc4, Galnt18, Lyrm1, Dcun1d3, Ppt2, Ube2a, Sema6a, Tnfrsf19, Pole2, Gbf1, Trmt10a, Mttp, Sp4,
Il31ra, Ing4, Atp8a1, Cited2, Lypd6, Dnajc9, Sema4b, D16Ertd472e, Foxj1, Ankrd11, Frmd8, Fkbp3, Fxyd6, Ncald, Adtrp, Pms2, Aimp2, Popdc1, Gstm1, Trps1, Bmi1, Tyw1, Sbds, Pmf1, Tcp11,
Spr, Krt75, Bche, Aaas, Rdh13, Siglecg, Plxdc2, Sowahb, Pigm, Itpr1, Gbp7, Dynlt2a2, Dynlt2a3, Zfp335, Nme1, Arhgap18, Rbbp6, Ifitm1, Hjurp, A730008H23Rik, Mybpc1, Mcm7, Ap4m1, Prdx2, Gab2,
Nkain1, Eid3, Lef1, Npb, Acin1, Kif26b, Rbms1, Plxna3, Mocs3, Dpm1, Tlr4, Itprip, Mmp23, Bcor, Atf7, Steap1, Patl1, St8sia4, Txndc16, Gpr137c, Trim69, Pmepa1, Clock, Sptbn1, Trpm4,
Hrc, Map3k7cl, Rassf9, Cox8a, Fnbp1, Zfp61, Zfp27, Synm, Traf3ip2, Ermardl2, Rps14, Actr10, Mrc2, Cecr2, Rev3l, Rara, Phka2, Rimbp2, Mlec, Vstm4, Rab11fip1, Fras1, Cilp, Mid2, Kcnk2,
Cs, Ablim3, Ncam1, Hunk, Osbpl3, Trim71, Syne4, Fosl2, Frem1, Pip4k2b, Tmem121b, Pard3b, Tacc1, Lsr, Fam187b, Meox1, Tcte3, Mapk12, Fmo6, Snai2, 2310033P09Rik, Bloc1s6, Smarcd2, Ablim1, Zmym5,
Nars2, Cdk11b, Eif4e3, Cacnb4, B3galt5, Sall2, Epn3, Oxct1, Rtf2, Fcgrt, Cwc22, Hoxa6, Fzd7, Bicc1, Ptprj, Nedd9, Mrpl16, Arhgef28, Slx4ip, Mkks, Mycbp2, Fam20b, Txndc2, Sox11, Ppp1r14a,
Cd24a, Fzd2, Ubxn10, Haus6, Dctn4, Hoxa11, Zscan20, Fdxr, Mex3a, Gpr173, Ascc3, Cdk7, Trim26, Mink1, Rab5a, Slc17a5, Btbd17, Gpha2, Olfml1, Mob3a, Izumo4, Ppp2r3a, Sox6, Spryd7, Cenpu,
Eml6, Prr5l, Ranbp9, Gas1, Dhdds, Cxcl12, Il13ra1, Sbno2, Snrpc, Ermardl1, Hoxd8, Rsrc2, Kntc1, Kdm5c, Ticam1, Lmo1, Fbxo10, Tra2b, Odf2, Adcy2, Gale, Sorbs3, Ppp2r5d, Lrwd1, Alkbh4,
Smim14, Ngdn, Ermard, Ddx20, Brpf1, Aurkaip1, Pemt, Calu, Vps18, Rbsn, Pdgfrl, Vamp4, Fign, Fes, Ush1c, Ube2v2, Zfp607b, Sphk2, Rpl18, Polm, Wdr36, Smim20, Rbm25, Ccdc177, Med23,
Fam43a, Ptn, Ndufa5, Asb15, Rnd3, Pla2g7, Shc1, Cks1b, Rbms2, Pank4, Prcp, Ddias, Col2a1, Mrfap1, Fpgs, Clip1, Them7, Adamtsl3, A2ml1, Dusp6, Kdm2b, Il6ra, Hoxc5, Ivl, Tmem135,
Fzd4, Dbp, Hoxc4, Tiam1, Fgf23, Osbpl1a, Cdkn1c, Mrs2, Arid1a, Zfp930, Rgmb, Cnot8, Sectm1b, Parp1, Mrgpre, Aqr, Mcph1, Ehmt1, Dusp4, Cyp4f17, Rpap1, Wfikkn2, Scamp1, Zbtb46, Blvrb,
Ece1, Entpd4b, Entpd4, Igsf9, Hey1, Chgb, Selenop, Wee1, Ppm1k, Myzap, Pdyn, Mpzl3, Ptk7, Heyl, Dkk1, Cirbp, Dync2i1, Pex39, Fbxo32, Kctd5, Plekhg1, Xpo5, Polh, Gpr146, Bmper,
Fyco1, Slc1a4, Nck1, Lman1, Syvn1, Dmap1, Tbl1x, Fbxw10, Drc11, 4921504E06Rik, Nek2, St3gal6, Slc43a1, Rab35, Cntnap2, Ppp1r9b, Bricd5, Lmbrd1, Lamtor3, Utp3, Ptgir, Cyren, Stk11, Grb7, Atg4c,
Ctnnbip1, Adck1, 2310057M21Rik, Arhgap17, AW549877, Phlpp1, Caprin1, Rem1, Mettl25, Fbxo9, Cilk1, Ccdc59, Rpusd1, Chtf18, Gmppa, Vwa5a, Bdkrb2, Tubgcp6, Cdk18, Tbc1d7, Timm17a, Bmp5, Ssbp1, Chrnd, Exosc4
